Disease: autosomal dominant nonsyndromic deafness 76
Species: Danio rerio
Database: Alliance of Genome Resources disease annotations
Description: An autosomal dominant nonsyndromic deafness characterized by progressive or nonprogressive hearing loss with variable age at onset and typically is more severe at higher frequencies that has material basis in heterozygous mutation in the PLS1 gene on chromosome 3q23.
Identifier: DOID:0112167
Synonyms: autosomal dominant deafness 76; DFNA76; HEARING LOSS, AUTOSOMAL DOMINANT 76; PLS1-RELATED CONDITION
Parent terms: is a autosomal dominant nonsyndromic deafness
Evidence codes: IEA electronic annotation

Associated genes (1):
- pls1 (plastin 1 (I isoform)): implicated via orthology, IEA based on PLS1 (Hsa)
